# Elevated expression in Vascular endothelial cells (cell type)

Organism: Homo sapiens
Source: Human Protein Atlas

Genes (454):
- MYRIP: (cell type enhanced, 563.6 nCPM)
- MSN: (cell type enhanced, 465.1 nCPM)
- C2CD4C: (cell type enhanced, 3.7 nCPM)
- RBP7: (group enriched, 377.0 nCPM)
- ESAM: (group enriched, 263.3 nCPM)
- CXCL11: (cell type enhanced, 4.4 nCPM)
- LMCD1: (cell type enhanced, 278.7 nCPM)
- MEOX2: (cell type enhanced, 149.2 nCPM)
- HMCN1: (cell type enhanced, 221.9 nCPM)
- FGD5: (cell type enhanced, 197.5 nCPM)
- CCDC178: (cell type enhanced, 65.3 nCPM)
- CYTL1: (cell type enhanced, 31.1 nCPM)
- NOD1: (cell type enhanced, 94.9 nCPM)
- HIC1: (cell type enhanced, 21.4 nCPM)
- SERPINE1: (cell type enhanced, 374.4 nCPM)
- PDE2A: (cell type enhanced, 98.4 nCPM)
- SPARC: (cell type enhanced, 595.8 nCPM)
- IL33: (cell type enhanced, 185.7 nCPM)
- HYAL2: (group enriched, 299.3 nCPM)
- TM4SF1: (cell type enhanced, 1180.3 nCPM)
- DLL4: (cell type enhanced, 68.9 nCPM)
- ABCB1: (cell type enhanced, 507.4 nCPM)
- CYP1B1: (cell type enhanced, 167.2 nCPM)
- ADAMTS1: (cell type enhanced, 389.2 nCPM)
- RGCC: (cell type enhanced, 439.0 nCPM)
- PIK3C2B: (cell type enhanced, 114.3 nCPM)
- LEPR: (cell type enhanced, 189.8 nCPM)
- FAM43A: (cell type enhanced, 88.7 nCPM)
- SPAAR: (cell type enhanced, 56.0 nCPM)
- AFAP1L1: (cell type enhanced, 129.3 nCPM)
- RASIP1: (cell type enhanced, 144.8 nCPM)
- PLCXD3 (phosphatidylinositol specific phospholipase C X domain containing 3): (cell type enhanced, 148.3 nCPM)
- GJA4 (gap junction protein alpha 4): (cell type enhanced, 59.4 nCPM)
- ADCY4: (cell type enhanced, 39.2 nCPM)
- HLX: (cell type enhanced, 28.7 nCPM)
- KANK3: (group enriched, 151.5 nCPM)
- DNASE1L3 (deoxyribonuclease 1L3): (cell type enhanced, 134.9 nCPM)
- ADAMTS9: (cell type enhanced, 1365.5 nCPM)
- SHANK3: (cell type enhanced, 45.5 nCPM)
- GIMAP5: (cell type enhanced, 10.7 nCPM)
- BMPR2: (cell type enhanced, 1029.0 nCPM)
- SEC14L1: (cell type enhanced, 450.0 nCPM)
- TACR1: (cell type enhanced, 153.6 nCPM)
- ENTPD1: (cell type enhanced, 141.4 nCPM)
- GPR146: (cell type enhanced, 54.5 nCPM)
- HLA-DRB5: (cell type enhanced, 80.8 nCPM)
- MLKL (mixed lineage kinase domain like pseudokinase): (cell type enhanced, 69.7 nCPM)
- PKD1L1: (cell type enhanced, 56.4 nCPM)
- ZNF343: (cell type enhanced, 8.0 nCPM)
- FAM107A: (cell type enhanced, 186.2 nCPM)
- PTPRB: (group enriched, 866.5 nCPM)
- PLXND1: (cell type enhanced, 132.4 nCPM)
- CALHM5: (cell type enhanced, 5.8 nCPM)
- MRTFB: (cell type enhanced, 602.4 nCPM)
- SOCS3: (cell type enhanced, 754.5 nCPM)
- ZNF423: (cell type enhanced, 114.0 nCPM)
- TNMD: (cell type enhanced, 5.1 nCPM)
- TMEM88: (cell type enriched, 143.3 nCPM)
- TGM2: (cell type enhanced, 243.8 nCPM)
- APOLD1: (cell type enhanced, 308.5 nCPM)
- CD320: (cell type enhanced, 188.3 nCPM)
- TMEM204: (cell type enhanced, 132.5 nCPM)
- QRFPR: (cell type enhanced, 6.0 nCPM)
- SELE: (cell type enriched, 802.1 nCPM)
- TIMP3: (cell type enhanced, 1686.7 nCPM)
- SYT15: (cell type enhanced, 9.1 nCPM)
- FOXF1: (group enriched, 26.0 nCPM)
- IFITM3: (cell type enhanced, 1570.1 nCPM)
- PTPRM: (cell type enhanced, 1535.2 nCPM)
- OIT3: (cell type enhanced, 23.9 nCPM)
- THSD1: (cell type enhanced, 43.3 nCPM)
- RND1: (cell type enhanced, 144.6 nCPM)
- NKX2-3: (cell type enhanced, 8.1 nCPM)
- ACKR1: (cell type enriched, 896.0 nCPM)
- STOM: (cell type enhanced, 572.5 nCPM)
- TNXB: (cell type enhanced, 6.6 nCPM)
- LEF1: (cell type enhanced, 82.3 nCPM)
- NPR1 (natriuretic peptide receptor 1): (cell type enhanced, 57.4 nCPM)
- NOVA2: (cell type enhanced, 68.9 nCPM)
- C7: (cell type enhanced, 175.9 nCPM)
- TMEM273: (cell type enhanced, 62.2 nCPM)
- TEAD2: (cell type enhanced, 44.9 nCPM)
- TEAD4: (cell type enhanced, 76.0 nCPM)
- HDGFL3: (cell type enhanced, 227.7 nCPM)
- DEPP1: (cell type enhanced, 299.8 nCPM)
- ANO2: (cell type enhanced, 819.0 nCPM)
- SYNPO: (cell type enhanced, 93.4 nCPM)
- MFNG: (cell type enhanced, 39.9 nCPM)
- IFI44: (cell type enhanced, 79.3 nCPM)
- ADAMTS4: (cell type enhanced, 150.9 nCPM)
- ELFN1: (cell type enhanced, 11.8 nCPM)
- DOCK6: (cell type enhanced, 135.4 nCPM)
- CCDC85B (coiled-coil domain containing 85B): (cell type enhanced, 332.5 nCPM)
- OLFM1: (cell type enhanced, 100.8 nCPM)
- EPAS1: (cell type enhanced, 1356.1 nCPM)
- HRCT1: (cell type enhanced, 30.0 nCPM)
- ABLIM3: (cell type enhanced, 186.0 nCPM)
- GRAPL: (group enriched, 8.8 nCPM)
- DIPK1B: (cell type enhanced, 48.2 nCPM)
- STAB1: (cell type enhanced, 69.9 nCPM)
- CLIC2: (cell type enhanced, 110.1 nCPM)
- EVA1C (eva-1 homolog C): (cell type enhanced, 442.6 nCPM)
- TM6SF1: (cell type enhanced, 59.6 nCPM)
- JAG2: (cell type enhanced, 42.8 nCPM)
- OSMR: (cell type enhanced, 301.9 nCPM)
- SOX18: (group enriched, 268.4 nCPM)
- TMEM44 (transmembrane protein 44): (cell type enhanced, 58.5 nCPM)
- SRPX: (cell type enhanced, 75.7 nCPM)
- KLF2: (cell type enhanced, 636.1 nCPM)
- TSPAN18: (cell type enhanced, 102.8 nCPM)
- PRKCH (protein kinase C eta): (cell type enhanced, 612.9 nCPM)
- SWAP70: (cell type enhanced, 322.2 nCPM)
- MMRN2: (cell type enhanced, 188.0 nCPM)
- EDNRB: (cell type enhanced, 98.0 nCPM)
- PLPP3: (cell type enhanced, 275.2 nCPM)
- COL4A1: (cell type enhanced, 491.1 nCPM)
- RHOJ: (cell type enhanced, 236.0 nCPM)
- CALCRL: (cell type enhanced, 948.8 nCPM)
- FZD4: (cell type enhanced, 92.4 nCPM)
- INHBB (inhibin subunit beta B): (cell type enhanced, 52.4 nCPM)
- CLEC14A: (cell type enriched, 328.6 nCPM)
- ACE2: (cell type enhanced, 68.0 nCPM)
- ITGA1: (cell type enhanced, 276.0 nCPM)
- RAMP3: (cell type enhanced, 409.5 nCPM)
- GNA14: (cell type enhanced, 292.6 nCPM)
- SEMA3G: (cell type enhanced, 45.3 nCPM)
- WWTR1 (WW domain containing transcription regulator 1): (cell type enhanced, 781.1 nCPM)
- PRCP: (cell type enhanced, 213.7 nCPM)
- COL4A2: (cell type enhanced, 481.3 nCPM)
- PPP1R16B: (cell type enhanced, 162.1 nCPM)
- SMAD9: (cell type enhanced, 93.9 nCPM)
- PCDH19: (cell type enhanced, 23.0 nCPM)
- TNS2: (cell type enhanced, 111.0 nCPM)
- SH3RF3: (cell type enhanced, 221.4 nCPM)
- FCN2: (group enriched, 42.9 nCPM)
- FLI1: (cell type enhanced, 529.2 nCPM)
- PALMD: (cell type enhanced, 425.5 nCPM)
- NRP2: (cell type enhanced, 150.7 nCPM)
- SLC6A4: (cell type enhanced, 41.9 nCPM)
- GRAP: (cell type enhanced, 13.3 nCPM)
- TNFAIP1: (cell type enhanced, 79.3 nCPM)
- ARHGEF15: (group enriched, 74.5 nCPM)
- ITPRIP: (cell type enhanced, 138.9 nCPM)
- IFITM1: (cell type enhanced, 154.4 nCPM)
- CD200: (cell type enhanced, 96.7 nCPM)
- SPRY1: (cell type enhanced, 500.8 nCPM)
- TNFRSF10A: (cell type enhanced, 52.8 nCPM)
- ARAP3: (cell type enhanced, 88.5 nCPM)
- PIK3R3: (cell type enhanced, 69.3 nCPM)
- TACC1: (cell type enhanced, 945.1 nCPM)
- GALNT18: (cell type enhanced, 466.3 nCPM)
- ITGA8: (cell type enhanced, 56.2 nCPM)
- C2CD4B: (cell type enhanced, 227.1 nCPM)
- WARS1: (cell type enhanced, 232.9 nCPM)
- RGS3: (cell type enhanced, 107.2 nCPM)
- C20orf204: (cell type enhanced, 5.6 nCPM)
- LAYN: (cell type enhanced, 36.0 nCPM)
- CFI: (cell type enhanced, 11.4 nCPM)
- GIPC3: (group enriched, 6.8 nCPM)
- GRB10: (cell type enhanced, 441.7 nCPM)
- EMCN: (cell type enhanced, 971.0 nCPM)
- FRS3: (cell type enhanced, 20.2 nCPM)
- CD40: (cell type enhanced, 61.7 nCPM)
- BX004987.1: (cell type enhanced, 1.0 nCPM)
- SOCS2: (cell type enhanced, 128.1 nCPM)
- IL18BP (interleukin 18 binding protein): (cell type enhanced, 15.3 nCPM)
- SLC5A4: (cell type enhanced, 15.7 nCPM)
- HIF3A: (cell type enhanced, 207.8 nCPM)
- IFI44L: (cell type enhanced, 116.6 nCPM)
- MATN3 (matrilin 3): (cell type enhanced, 5.2 nCPM)
- TCF15: (cell type enhanced, 30.5 nCPM)
- GIMAP6: (cell type enhanced, 87.0 nCPM)
- CXCL12: (cell type enhanced, 136.0 nCPM)
- CD36: (cell type enhanced, 611.6 nCPM)
- HS3ST2: (cell type enhanced, 99.2 nCPM)
- SOX17: (cell type enhanced, 172.0 nCPM)
- FAM167B: (cell type enriched, 92.5 nCPM)
- PECAM1: (cell type enhanced, 1148.4 nCPM)
- MCAM: (cell type enhanced, 102.6 nCPM)
- CLEC4M: (cell type enhanced, 12.3 nCPM)
- EBF3 (EBF transcription factor 3): (cell type enhanced, 78.6 nCPM)
- ACVRL1: (cell type enhanced, 110.7 nCPM)
- SLCO4A1: (cell type enhanced, 83.4 nCPM)
- ABCG2: (group enriched, 142.0 nCPM)
- LDB2: (cell type enhanced, 2327.2 nCPM)
- BMP6 (bone morphogenetic protein 6): (cell type enhanced, 163.6 nCPM)
- NEURL1B: (cell type enhanced, 108.4 nCPM)
- CPNE8: (cell type enhanced, 401.4 nCPM)
- EFNB2: (cell type enhanced, 297.9 nCPM)
- MAPK12: (cell type enhanced, 19.4 nCPM)
- RNF122: (cell type enhanced, 82.8 nCPM)
- NHERF2: (cell type enhanced, 486.7 nCPM)
- FAM124B: (cell type enhanced, 15.7 nCPM)
- AQP1: (cell type enhanced, 740.7 nCPM)
- TMTC1 (transmembrane O-mannosyltransferase targeting cadherins 1): (cell type enhanced, 721.6 nCPM)
- GALNT15: (cell type enhanced, 135.8 nCPM)
- TMEM255B: (cell type enhanced, 101.2 nCPM)
- ICAM2: (cell type enhanced, 198.5 nCPM)
- EPHA4 (EPH receptor A4): (cell type enhanced, 230.1 nCPM)
- SPARCL1: (cell type enhanced, 3262.3 nCPM)
- SEMA3F: (cell type enhanced, 49.1 nCPM)
- PLAT: (cell type enhanced, 306.3 nCPM)
- COL13A1: (cell type enhanced, 15.0 nCPM)
- RAPGEF4: (cell type enhanced, 431.4 nCPM)
- TEK: (group enriched, 321.2 nCPM)
- S1PR1: (cell type enhanced, 164.5 nCPM)
- HYAL1: (cell type enhanced, 32.9 nCPM)
- CDH13: (cell type enhanced, 361.9 nCPM)
- SMAD7: (cell type enhanced, 64.2 nCPM)
- CD300LG (CD300 molecule like family member g): (cell type enhanced, 68.1 nCPM)
- CCDC68: (cell type enhanced, 95.1 nCPM)
- APOL3: (cell type enhanced, 85.0 nCPM)
- ANGPT2: (cell type enhanced, 149.6 nCPM)
- EFCC1: (cell type enhanced, 17.3 nCPM)
- HEY1: (cell type enhanced, 50.9 nCPM)
- LMO2: (cell type enhanced, 146.1 nCPM)
- GPR85: (cell type enhanced, 29.9 nCPM)
- DKK2: (cell type enhanced, 24.2 nCPM)
- TOX2: (cell type enhanced, 60.7 nCPM)
- KCTD12: (cell type enhanced, 284.3 nCPM)
- RUNDC3B: (cell type enhanced, 145.9 nCPM)
- CASP12: (cell type enhanced, 8.4 nCPM)
- SHROOM4: (cell type enhanced, 214.2 nCPM)
- RALGAPA2: (cell type enhanced, 1005.6 nCPM)
- TNFRSF4: (cell type enhanced, 27.1 nCPM)
- EFNB1: (cell type enhanced, 51.4 nCPM)
- PALM2AKAP2: (cell type enhanced, 648.1 nCPM)
- VEGFC: (cell type enhanced, 160.3 nCPM)
- CRIP2 (cysteine rich protein 2): (cell type enhanced, 365.4 nCPM)
- CDH5: (cell type enhanced, 243.7 nCPM)
- WNT2B: (cell type enhanced, 97.1 nCPM)
- CNTNAP3B: (cell type enhanced, 116.0 nCPM)
- AKAP12: (cell type enhanced, 657.5 nCPM)
- NES: (cell type enhanced, 101.7 nCPM)
- TGFBR3: (cell type enhanced, 412.3 nCPM)
- ELK3: (cell type enhanced, 298.6 nCPM)
- CDH24 (cadherin 24): (cell type enhanced, 11.6 nCPM)
- LIFR: (cell type enhanced, 874.1 nCPM)
- KIF25: (cell type enhanced, 13.9 nCPM)
- ZNF366: (group enriched, 99.6 nCPM)
- RAPGEF5: (cell type enhanced, 455.3 nCPM)
- RUNX1T1: (cell type enhanced, 306.2 nCPM)
- ADGRL4: (cell type enriched, 743.2 nCPM)
- DOCK9 (dedicator of cytokinesis 9): (cell type enhanced, 686.1 nCPM)
- GJD3: (cell type enhanced, 2.4 nCPM)
- SOST: (cell type enhanced, 2.2 nCPM)
- LIMS2: (cell type enhanced, 199.9 nCPM)
- TAMALIN: (cell type enhanced, 162.6 nCPM)
- IFI16: (cell type enhanced, 470.4 nCPM)
- NOTCH4: (group enriched, 17.9 nCPM)
- C1QTNF9: (cell type enhanced, 5.3 nCPM)
- BST2: (cell type enhanced, 337.4 nCPM)
- HSPG2: (cell type enhanced, 585.7 nCPM)
- ENSG00000279073: (cell type enhanced, 14.8 nCPM)
- ERG: (cell type enhanced, 559.5 nCPM)
- GIMAP2 (GTPase, IMAP family member 2): (cell type enhanced, 31.5 nCPM)
- ST8SIA6: (cell type enhanced, 157.5 nCPM)
- NPDC1: (cell type enhanced, 69.4 nCPM)
- EXOC3L1: (cell type enhanced, 17.6 nCPM)
- BTNL9: (cell type enriched, 361.4 nCPM)
- ADM5: (cell type enhanced, 39.3 nCPM)
- SLC2A3: (cell type enhanced, 769.0 nCPM)
- PREX2: (cell type enhanced, 444.6 nCPM)
- FABP4: (cell type enhanced, 1669.2 nCPM)
- MCTP1: (cell type enhanced, 1397.0 nCPM)
- RBMS2: (cell type enhanced, 234.8 nCPM)
- ZNF385D: (cell type enhanced, 776.8 nCPM)
- XAF1: (cell type enhanced, 153.5 nCPM)
- ARHGAP29: (cell type enhanced, 544.4 nCPM)
- SOX7: (cell type enhanced, 2.8 nCPM)
- TCF4: (cell type enhanced, 1659.3 nCPM)
- TIMP4: (cell type enhanced, 33.9 nCPM)
- POSTN: (cell type enhanced, 400.1 nCPM)
- ARL15: (cell type enhanced, 1393.6 nCPM)
- USHBP1: (cell type enhanced, 27.0 nCPM)
- MEOX1: (cell type enriched, 62.3 nCPM)
- OAS2: (cell type enhanced, 22.7 nCPM)
- HOXD8: (cell type enhanced, 35.9 nCPM)
- SASH1: (cell type enhanced, 691.4 nCPM)
- FAM241A: (cell type enhanced, 253.5 nCPM)
- CYYR1: (cell type enhanced, 420.8 nCPM)
- HECW2: (cell type enhanced, 209.3 nCPM)
- ST6GALNAC3: (cell type enhanced, 1120.8 nCPM)
- VIP: (cell type enhanced, 3.9 nCPM)
- GFOD1: (cell type enhanced, 220.2 nCPM)
- INMT (indolethylamine N-methyltransferase): (cell type enhanced, 8.1 nCPM)
- ID3: (cell type enhanced, 40.9 nCPM)
- CLEC3B: (cell type enhanced, 37.4 nCPM)
- CLDN5: (group enriched, 710.8 nCPM)
- SULT1C4: (cell type enhanced, 29.4 nCPM)
- PRX: (cell type enhanced, 28.8 nCPM)
- EHD2: (cell type enhanced, 72.1 nCPM)
- CCL23: (cell type enriched, 68.7 nCPM)
- PLA1A: (cell type enhanced, 28.9 nCPM)
- SEMA6B: (cell type enhanced, 84.9 nCPM)
- ITGA9: (cell type enhanced, 288.8 nCPM)
- NOS3 (nitric oxide synthase 3): (group enriched, 56.4 nCPM)
- ETS1: (cell type enhanced, 390.9 nCPM)
- ZBTB46: (cell type enhanced, 140.0 nCPM)
- MEF2C: (cell type enhanced, 666.6 nCPM)
- STC1: (cell type enhanced, 264.7 nCPM)
- IGFBP4: (cell type enhanced, 628.2 nCPM)
- CAVIN1 (caveolae associated protein 1): (cell type enhanced, 368.8 nCPM)
- RASGRF2: (cell type enhanced, 302.4 nCPM)
- CPLX1: (cell type enhanced, 43.0 nCPM)
- CCDC3: (cell type enhanced, 96.7 nCPM)
- EGFL7: (cell type enhanced, 574.3 nCPM)
- MAPK11 (mitogen-activated protein kinase 11): (cell type enhanced, 25.7 nCPM)
- RAMP2: (group enriched, 547.2 nCPM)
- GARRE1: (cell type enhanced, 129.7 nCPM)
- IL6: (cell type enhanced, 221.9 nCPM)
- SH2D3C: (cell type enhanced, 126.3 nCPM)
- ATOH8: (cell type enhanced, 51.2 nCPM)
- EGFL8: (cell type enhanced, 3.9 nCPM)
- JCAD: (cell type enhanced, 128.3 nCPM)
- DCHS1: (cell type enhanced, 30.8 nCPM)
- PALD1: (cell type enhanced, 66.0 nCPM)
- ENG: (cell type enhanced, 642.6 nCPM)
- NRN1: (cell type enhanced, 125.6 nCPM)
- ADAMTS6 (ADAM metallopeptidase with thrombospondin type 1 motif 6): (cell type enhanced, 131.7 nCPM)
- GRK5 (G protein-coupled receptor kinase 5): (cell type enhanced, 272.8 nCPM)
- UTS2B: (cell type enhanced, 11.3 nCPM)
- MYCT1: (group enriched, 149.2 nCPM)
- ENSG00000284969: (cell type enhanced, 3.8 nCPM)
- IGFBP7: (cell type enhanced, 2322.1 nCPM)
- MAP3K6: (cell type enhanced, 39.4 nCPM)
- NRP1: (cell type enhanced, 593.1 nCPM)
- ICAM4: (cell type enhanced, 18.8 nCPM)
- GASK1B (golgi associated kinase 1B): (cell type enhanced, 153.4 nCPM)
- A2M: (cell type enhanced, 1019.5 nCPM)
- RAPGEF3 (Rap guanine nucleotide exchange factor 3): (cell type enhanced, 85.6 nCPM)
- ID1: (cell type enhanced, 873.5 nCPM)
- FCN3: (cell type enriched, 388.8 nCPM)
- GIMAP4 (GTPase, IMAP family member 4): (cell type enhanced, 202.3 nCPM)
- CARD10: (cell type enhanced, 29.4 nCPM)
- ITM2A: (cell type enhanced, 294.1 nCPM)
- ICAM1: (cell type enhanced, 507.8 nCPM)
- TDRD10: (cell type enhanced, 43.6 nCPM)
- CD34: (cell type enhanced, 311.4 nCPM)
- CYGB: (cell type enhanced, 27.4 nCPM)
- SPTBN1: (cell type enhanced, 928.6 nCPM)
- CCDC85A: (cell type enhanced, 28.9 nCPM)
- EML1: (cell type enhanced, 131.0 nCPM)
- HSPA12B: (cell type enhanced, 49.4 nCPM)
- ZNF792: (cell type enhanced, 8.4 nCPM)
- CCN2: (cell type enhanced, 413.1 nCPM)
- LOXL2: (cell type enhanced, 93.8 nCPM)
- SHE: (cell type enhanced, 115.5 nCPM)
- VAMP5: (cell type enhanced, 291.4 nCPM)
- IFI27: (cell type enhanced, 1122.0 nCPM)
- SNAI1: (cell type enhanced, 48.5 nCPM)
- PCDH17: (cell type enhanced, 218.2 nCPM)
- CALHM2: (cell type enhanced, 29.0 nCPM)
- CD93: (cell type enhanced, 307.0 nCPM)
- ABI3 (ABI family member 3): (cell type enhanced, 40.2 nCPM)
- KIF17: (cell type enhanced, 18.2 nCPM)
- FCGR2B: (cell type enhanced, 48.5 nCPM)
- PKN3: (cell type enhanced, 60.6 nCPM)
- TSPAN7: (cell type enhanced, 249.8 nCPM)
- SPRY4: (cell type enhanced, 36.5 nCPM)
- ESM1 (endothelial cell specific molecule 1): (cell type enhanced, 36.9 nCPM)
- SLC35G2: (cell type enhanced, 69.5 nCPM)
- ARHGAP31: (cell type enhanced, 397.9 nCPM)
- KIF26A: (cell type enhanced, 13.0 nCPM)
- PLVAP: (cell type enriched, 583.5 nCPM)
- PASK (PAS domain containing serine/threonine kinase): (cell type enhanced, 36.5 nCPM)
- ECSCR: (group enriched, 9.4 nCPM)
- ADAM15: (cell type enhanced, 172.2 nCPM)
- GJA1: (cell type enhanced, 164.5 nCPM)
- F2RL3: (group enriched, 97.2 nCPM)
- AVPR2 (arginine vasopressin receptor 2): (group enriched, 16.3 nCPM)
- CYP1A1: (cell type enhanced, 13.6 nCPM)
- CCM2L (CCM2 like scaffold protein): (group enriched, 56.0 nCPM)
- SNTG2: (cell type enhanced, 326.0 nCPM)
- TLL1: (cell type enhanced, 353.8 nCPM)
- EPHB4: (cell type enhanced, 73.8 nCPM)
- LDLRAD2: (cell type enhanced, 44.9 nCPM)
- OLFML2A: (cell type enhanced, 27.9 nCPM)
- TIE1: (group enriched, 179.2 nCPM)
- CLEC2B: (cell type enhanced, 182.6 nCPM)
- CASKIN2: (cell type enhanced, 75.1 nCPM)
- OVCH1: (cell type enhanced, 15.9 nCPM)
- THBD: (cell type enhanced, 246.3 nCPM)
- VWA1: (cell type enhanced, 114.4 nCPM)
- SMAD6 (SMAD family member 6): (cell type enhanced, 147.5 nCPM)
- PLEKHG1: (cell type enhanced, 740.3 nCPM)
- PCDH12: (cell type enhanced, 32.8 nCPM)
- HOXD9: (cell type enhanced, 30.4 nCPM)
- TNFRSF10D: (cell type enhanced, 308.3 nCPM)
- GIMAP8: (group enriched, 111.3 nCPM)
- GSN: (cell type enhanced, 979.6 nCPM)
- CARD8: (cell type enhanced, 135.9 nCPM)
- CPXM2: (cell type enhanced, 129.4 nCPM)
- CTHRC1 (collagen triple helix repeat containing 1): (cell type enhanced, 42.4 nCPM)
- TGFBR2: (cell type enhanced, 805.9 nCPM)
- NOTCH1: (cell type enhanced, 83.3 nCPM)
- NR5A2: (cell type enhanced, 192.6 nCPM)
- CLEC1A: (cell type enhanced, 129.7 nCPM)
- C12orf60: (cell type enhanced, 74.6 nCPM)
- CXCL9: (cell type enhanced, 5.4 nCPM)
- ROBO4: (group enriched, 131.4 nCPM)
- FLT4: (cell type enhanced, 32.4 nCPM)
- FAM110D: (cell type enriched, 107.1 nCPM)
- GNB4: (cell type enhanced, 129.4 nCPM)
- VWF: (group enriched, 1630.6 nCPM)
- APLN: (cell type enhanced, 7.2 nCPM)
- FUT1: (cell type enhanced, 10.5 nCPM)
- NUAK1: (cell type enhanced, 255.7 nCPM)
- SLCO2A1: (cell type enriched, 576.9 nCPM)
- HHEX: (cell type enhanced, 57.7 nCPM)
- GPIHBP1: (group enriched, 71.9 nCPM)
- HLA-E: (cell type enhanced, 93.3 nCPM)
- ITGA5: (cell type enhanced, 176.7 nCPM)
- EXOC3L2: (cell type enhanced, 59.5 nCPM)
- CSF3: (cell type enhanced, 144.5 nCPM)
- FOXC1: (cell type enhanced, 112.9 nCPM)
- ADGRF5: (cell type enhanced, 401.5 nCPM)
- BCL6B: (group enriched, 39.9 nCPM)
- PGM5: (cell type enhanced, 162.0 nCPM)
- PLXNA2: (cell type enhanced, 252.7 nCPM)
- NOSTRIN: (cell type enhanced, 241.7 nCPM)
- PLSCR4: (cell type enhanced, 219.9 nCPM)
- ARID5A (AT-rich interaction domain 5A): (cell type enhanced, 136.3 nCPM)
- GIMAP7: (cell type enhanced, 268.4 nCPM)
- PDGFB: (cell type enhanced, 88.8 nCPM)
- HOXD3: (cell type enhanced, 54.8 nCPM)
- TM4SF18: (cell type enhanced, 153.0 nCPM)
- FLT1: (cell type enhanced, 1218.5 nCPM)
- PRSS23 (serine protease 23): (cell type enhanced, 508.1 nCPM)
- GBP4: (cell type enhanced, 83.1 nCPM)
- SSH1: (cell type enhanced, 276.9 nCPM)
- KDR: (group enriched, 240.6 nCPM)
- EPB41L4A: (cell type enhanced, 416.6 nCPM)
- APLNR: (group enriched, 46.8 nCPM)
- PTGIS: (cell type enhanced, 84.8 nCPM)
- STARD8: (cell type enhanced, 35.6 nCPM)
- HEG1 (heart development protein with EGF like domains 1): (cell type enhanced, 321.6 nCPM)
- DIPK2B: (group enriched, 279.9 nCPM)
- F8 (coagulation factor VIII): (group enriched, 234.0 nCPM)
- COL15A1: (cell type enhanced, 286.3 nCPM)
- EDN1 (endothelin 1): (cell type enhanced, 182.0 nCPM)
- TMEM100: (cell type enhanced, 54.1 nCPM)
- PITPNC1: (cell type enhanced, 1075.9 nCPM)
- CDK17: (cell type enhanced, 383.7 nCPM)
- GGT5: (cell type enhanced, 51.1 nCPM)
- CAV1: (cell type enhanced, 942.6 nCPM)
- CX3CL1 (C-X3-C motif chemokine ligand 1): (cell type enhanced, 92.8 nCPM)
- CD109 (CD109 molecule): (cell type enhanced, 115.5 nCPM)
- RSPO3: (cell type enhanced, 35.4 nCPM)
- KALRN: (cell type enhanced, 529.1 nCPM)
- JAM2: (cell type enhanced, 268.7 nCPM)
- FAT4: (cell type enhanced, 138.6 nCPM)
- IL15RA (interleukin 15 receptor subunit alpha): (cell type enhanced, 58.2 nCPM)
- LRRC32: (cell type enhanced, 173.9 nCPM)
